Organism: Candida dubliniensis CD36
Source: Gene Ontology annotations
Aspect: cellular component
Evidence codes: IEA electronic annotation

Genes annotated directly (3):
- POL3: part of, IEA
- HYS2: part of, IEA
- POL32: part of, IEA

GO term: delta DNA polymerase complex
A multimeric DNA polymerase enzyme complex which differs in composition amongst species; in humans it is a heterotetramer of four subunits of approximately 125, 50, 68 and 12kDa, while in S. cerevisiae, it has three different subunits which form a heterotrimer, and the active enzyme is a dimer of this heterotrimer. Functions in DNA replication, mismatch repair and excision repair.
Identifier: GO:0043625
Synonyms: delta-DNA polymerase complex
Parent terms: is a DNA polymerase complex; is a nuclear protein-containing complex; part of nuclear replisome
